# CRANIOSYNOSTOSIS, TYPE 2

Organism: Homo sapiens
Source: DisGeNET, all sources
Class: Disease or Syndrome

Score 0.3 or more (1):
- MSX2 (msh homeobox 2)

Score below 0.1, mostly text-mined (22):
- CSH1 (chorionic somatomammotropin hormone 1)
- CSH2 (chorionic somatomammotropin hormone 2)
- ERCC6 (ERCC excision repair 6, chromatin remodeling factor)
- ERCC8 (ERCC excision repair 8, CSA ubiquitin ligase complex subunit)
- TP53 (tumor protein p53)
- ERCC2 (ERCC excision repair 2, TFIIH core complex helicase subunit)
- HIF1A (hypoxia inducible factor 1 subunit alpha)
- HSPA9 (heat shock protein family A (Hsp70) member 9)
- IGF1 (insulin like growth factor 1)
- TEAD1 (TEA domain transcription factor 1)
- NR1H2 (nuclear receptor subfamily 1 group H member 2)
- USP7 (ubiquitin specific peptidase 7)
- HDAC6 (histone deacetylase 6)
- TUBA1B (tubulin alpha 1b)
- CTCF (CCCTC-binding factor)
- SETD2 (SET domain containing 2, histone lysine methyltransferase)
- UVSSA (UV stimulated scaffold protein A)
- ATAT1 (alpha tubulin acetyltransferase 1)
- PGBD3 (piggyBac transposable element derived 3)
- MIR1266 (microRNA 1266)
- MIR4279 (microRNA 4279)
- ORI6

UMLS: C1858160
